# box C/D snoRNP assembly

Organism: Caenorhabditis elegans
Source: Gene Ontology annotations
Aspect: biological process
Evidence codes: IBA biological aspect of ancestor; IMP mutant phenotype

The aggregation, arrangement and bonding together of proteins and a box C/D snoRNA to form a box C/D small nucleolar ribonucleoprotein (snoRNP) complex.

Genes annotated directly (5):
- F32D8.4 (PIH1 N-terminal domain-containing protein): involved in, IBA
- let-363 (Target of rapamycin homolog): involved in, IMP PMID:18804378
- ruvb-1 (RuvB-like 1): involved in, IMP PMID:18804378; IBA
- ruvb-2 (RuvB-like 2): involved in, IBA
- zhit-3 (Box C/D snoRNA protein 1): involved in, IBA

Identifier: GO:0000492
Synonyms: box C/D small nucleolar ribonucleoprotein complex assembly
Parent terms: is a small nucleolar ribonucleoprotein complex assembly
